Curated Gene Ontology annotations of one organism
Evidence codes: EXP inferred from experiment; IDA direct assay; ISS sequence or structural similarity

fatty acid metabolic process (biological process, GO:0006631)
- sph (Oleate hydratase): involved in, IDA PMID:20145247

glycerol metabolic process (biological process, GO:0006071)
- glpK (Glycerol kinase): involved in, ISS

negative regulation of DNA-templated transcription (biological process, GO:0045892)
- codY (Global transcriptional regulator CodY): involved in, EXP PMID:17510253

FAD binding (molecular function, GO:0071949)
- sph: enables, IDA PMID:20145247

fatty acid binding (molecular function, GO:0005504)
- sph: enables, IDA PMID:20145247

glycerol kinase activity (molecular function, GO:0004370)
- glpK: enables, ISS

oleate hydratase activity (molecular function, GO:0050151)
- sph: enables, IDA PMID:20145247

protein homodimerization activity (molecular function, GO:0042803)
- sph: enables, IDA PMID:20145247

peptidoglycan-based cell wall (cellular component, GO:0009274)
- eno (Enolase): located in, IDA PMID:9603964

Organism: Streptococcus pyogenes NZ131
